Gene list: Plasma Lipoprotein Assembly R-HSA-8963898
Species: Homo sapiens
Database: Enrichr library Reactome 2022
Set type: genes taking part in a curated pathway
Resource: https://reactome.org/download-data

Genes (16):
ABCA1, APOA1, APOA4, APOB, APOC1, APOC2, APOC3, APOE, BMP1, P4HB, PRKACB, PRKACG, PRKCA, SAR1B, TRNP1, ZDHHC8
